# protein phosphatase 2A binding

Organism: Drosophila melanogaster
Source: Gene Ontology annotations
Aspect: molecular function
Evidence codes: IBA biological aspect of ancestor

Binding to protein phosphatase 2A.

Genes annotated directly (1):
- Ankle2 (Ankle2): enables, IBA

Identifier: GO:0051721
Parent terms: is a protein phosphatase binding
